# TG(20:3(5Z,8Z,11Z)/22:5(7Z,10Z,13Z,16Z,19Z)/18:4(6Z,9Z,12Z,15Z))

Organism: Homo sapiens
Source: Harmonizome dataset HMDB Metabolites of Enzymes
Set type: metabolite
Association: protein-metabolite associations by manual literature curation
Measurement: association by literature curation

Genes (34):
- SLC27A1 (solute carrier family 27 member 1)
- APOC3 (apolipoprotein C3)
- MOGAT1 (monoacylglycerol O-acyltransferase 1)
- APOE (apolipoprotein E)
- MOGAT2 (monoacylglycerol O-acyltransferase 2)
- PNPLA4 (patatin like domain 4, phospholipase and triacylglycerol lipase)
- APOA5 (apolipoprotein A5)
- LPL (lipoprotein lipase)
- PLB1 (phospholipase B1)
- PNLIP (pancreatic lipase)
- DGAT2 (diacylglycerol O-acyltransferase 2)
- CPT1A (carnitine palmitoyltransferase 1A)
- LIPC (lipase C, hepatic type)
- APOB (apolipoprotein B)
- CETP (cholesteryl ester transfer protein)
- PNPLA3 (patatin like domain 3, 1-acylglycerol-3-phosphate O-acyltransferase)
- MTTP (microsomal triglyceride transfer protein)
- LIPG (lipase G, endothelial type)
- MOGAT3 (monoacylglycerol O-acyltransferase 3)
- PNLIPRP2 (pancreatic lipase related protein 2 (gene/pseudogene))
- MGLL (monoglyceride lipase)
- P4HB (prolyl 4-hydroxylase subunit beta)
- CES1 (carboxylesterase 1)
- PNLIPRP1 (pancreatic lipase related protein 1)
- CPT2 (carnitine palmitoyltransferase 2)
- DGAT1 (diacylglycerol O-acyltransferase 1)
- CEL (carboxyl ester lipase)
- CPT1B (carnitine palmitoyltransferase 1B)
- APOA4 (apolipoprotein A4)
- LIPE (lipase E, hormone sensitive type)
- LIPF (lipase F, gastric type)
- APOA1 (apolipoprotein A1)
- CD36 (CD36 molecule (CD36 blood group))
- LIPA (lipase A, lysosomal acid type)

Link: http://www.hmdb.ca/metabolites/HMDB51367
